GO term: immune response-inhibiting cell surface receptor signaling pathway
Species: Sus scrofa
Database: Gene Ontology annotations
Description: The series of molecular signals initiated by an extracellular ligand binding to a receptor on the surface of the target cell capable of inhibiting an immune response.
Identifier: GO:0002767
Synonyms: immune response-inhibiting cell surface receptor signalling pathway
Parent terms: is a immune response-inhibiting signal transduction; is a immune response-regulating cell surface receptor signaling pathway
Child terms with annotated genes: natural killer cell inhibitory signaling pathway (1)
Aspect: biological process
Evidence codes: IBA biological aspect of ancestor

Genes annotated directly: involved in, IBA (19):
A0A287B4M8, A0A287BRI2, A0A5G2QE87, A0A5G2QUX3, A0A8W4F8F6, F1RNG5, FCAR, I3LCM1, I3LD26, I3LPG1, LOC100511639, LOC100515837, LOC100517285, LOC100521529, LOC100522225, LOC100525227, LOC100622460, LOC100624191, PIGE-108A11.3

Further genes annotated to more specific terms (1):
- CLEC12B (C-type lectin domain family 12 member B)
